Relations of Homo sapiens CALM1 in curated interaction databases, through Pathway Commons (part 2 of 2)

CALM1 interacts with MAPRE1 (BioGRID) [PMID 26496610]; MAPT (IntAct/BioGRID) [PMID 2123288, 26269332, 29382714, 35063084]; MARCKS (BioGRID/HPRD) [PMID 12577052, 24981860]; MAST1 (IntAct) [PMID 35044719]; MATR3 (BioGRID) [PMID 15840729]; MAX (BIND) [PMID 12808131]; MBIP (BioGRID) [PMID 15840729]; MBP (DIP) [PMID 22405011]; MCM2 (BioGRID) [PMID 25963833]; MCM3AP (BioGRID) [PMID 33961781]; MDH2 (BioGRID) [PMID 24981860]; MERTK (BioGRID) [PMID 35384245]; MET (BioGRID) [PMID 35384245]; METAP2 (BioGRID) [PMID 15840729]; MFHAS1 (IntAct/BioGRID) [PMID 29513927]; MGRN1 (BioGRID) [PMID 30230921]; MICU2 (BioGRID) [PMID 33961781]; MIF (BioGRID) [PMID 24981860]; MINK1 (HPRD) [PMID 15032605]; MIP (BioGRID/HPRD) [PMID 1790714, 2487274]; MITD1 (BioGRID) [PMID 35271311]; MORF4L1 (BioGRID) [PMID 15840729]; MOV10 (BioGRID) [PMID 22658674]; MPRIP (BioGRID) [PMID 35271311]; MRPL12 (BioGRID) [PMID 35271311].
CALM1 interacts with MRPL20 (BioGRID/HPRD) [PMID 16169070]; MRPL53 (BioGRID) [PMID 35271311]; MRPS27 (BioGRID) [PMID 35271311]; MRPS34 (BioGRID) [PMID 35271311]; MST1R (BioGRID) [PMID 35384245]; MTPAP (BioGRID) [PMID 33961781]; MUS81 (BioGRID) [PMID 33961781]; MUSK (BioGRID) [PMID 35384245]; MYBPC1 (BioGRID) [PMID 15840729]; MYC (BIND/BioGRID) [PMID 12808131, 21150319, 27926480, 35013218]; MYCBP2 (BioGRID) [PMID 15840729]; MYCN (BioGRID) [PMID 35013218]; MYF5 (HPRD) [PMID 10757985]; MYF6 (HPRD) [PMID 10757985]; MYH9 (BioGRID) [PMID 26496610]; MYL1 (BioGRID) [PMID 35271311]; MYL6 (BioGRID) [PMID 27173435, 35271311]; MYL6B (BioGRID) [PMID 27173435, 35271311]; MYLK (BioGRID/HPRD) [PMID 1519061, 7947686]; MYLK2 (IntAct/BioGRID) [PMID 18201104, 31980649]; MYLK3 (IntAct/BioGRID) [PMID 28514442, 33961781]; MYO10 (BioGRID/HPRD) [PMID 11278607]; MYO18A (BioGRID) [PMID 26496610, 35271311]; MYO19 (BioGRID) [PMID 33961781]; MYO1B (IntAct/BioGRID) [PMID 30021884, 35271311].
CALM1 interacts with MYO1C (IntAct/BioGRID) [PMID 26496610, 30021884, 35271311]; MYO1D (BioGRID) [PMID 35271311]; MYO1E (BioGRID) [PMID 33961781, 35271311]; MYO3A (BioGRID) [PMID 33961781]; MYO5A (BioGRID) [PMID 30217970]; MYO5B (BioGRID) [PMID 33961781, 35271311]; MYO5C (BioGRID) [PMID 35271311]; MYO6 (BioGRID/HPRD) [PMID 16169070, 35271311]; MYO7A (BioGRID/HPRD) [PMID 11171103]; MYO9B (BioGRID/HPRD) [PMID 9490638, 35271311]; MYOD1 (HPRD) [PMID 10757985]; MYOG (HPRD) [PMID 10757985]; NAA40 (BioGRID) [PMID 33916271]; NACA (BioGRID) [PMID 24981860]; NBR1 (BioGRID) [PMID 15840729]; NCAPD3 (BioGRID) [PMID 35271311]; NDUFAF2 (BioGRID) [PMID 35271311]; NEB (BioGRID) [PMID 15840729]; NEDD4 (BioGRID) [PMID 24981860]; NEFM (BioGRID) [PMID 35271311]; NET1 (BioGRID) [PMID 33961781]; NEUROD1 (HPRD) [PMID 10757985]; NEXN (BioGRID) [PMID 15840729]; NFATC2IP (BioGRID) [PMID 33961781]; NKX2-5 (BioGRID) [PMID 35140242].
CALM1 interacts with NLRP7 (BioGRID) [PMID 33838681]; NOL7 (BioGRID) [PMID 15840729]; NOS2 (BioGRID) [PMID 19358819, 19737939, 22486744, 23438482]; NOS3 (BioGRID) [PMID 9115269, 11397791, 12574113, 19358819, 20705923, 22486744]; NOX5 (IntAct) [PMID 17346712]; NRGN (BioGRID/HPRD) [PMID 10075657]; NSMF (IntAct/BioGRID) [PMID 32296183]; NSUN5 (BioGRID) [PMID 33961781]; NT5C2 (BioGRID) [PMID 15840729]; NT5C3A (BioGRID) [PMID 33961781]; NTRK2 (BioGRID) [PMID 35384245]; NTRK3 (BioGRID) [PMID 35384245]; NUDT9 (BioGRID) [PMID 33961781]; NUPR1 (BioGRID) [PMID 32780723]; NXF1 (BioGRID) [PMID 22658674]; OBSL1 (BioGRID) [PMID 33961781, 35271311]; OPALIN (BioGRID) [PMID 15840729]; OPRM1 (BioGRID/HPRD) [PMID 11457836]; OPTN (BioGRID) [PMID 15840729]; OR2C1 (BioGRID) [PMID 24981860]; ORAI1 (IntAct) [PMID 19706428]; OSBPL9 (BioGRID) [PMID 33961781]; OSTF1 (BioGRID) [PMID 33961781, 35271311]; OVOL2 (BioGRID) [PMID 35896951]; P2RY6 (IntAct) [PMID 30833792].
CALM1 interacts with PALM2AKAP2 (BioGRID) [PMID 35271311]; PALS1 (BioGRID) [PMID 35271311]; PAM (BioGRID) [PMID 15840729]; PAN2 (BioGRID) [PMID 23398456]; PARK7 (BioGRID) [PMID 24981860]; PCDH7 (BioGRID) [PMID 36762613]; PCK1 (BioGRID) [PMID 21726808]; PCNT (IntAct/BioGRID/HPRD) [PMID 10823944, 12221128, 33961781, 35271311, 35914814]; PCP4 (HPRD) [PMID 14551202]; PDCD4 (BioGRID) [PMID 35271311]; PDCD7 (BioGRID) [PMID 15840729]; PDE1A (BioGRID/HPRD) [PMID 12135876]; PDE4DIP (BioGRID) [PMID 33961781]; PDF (BioGRID) [PMID 33961781]; PDGFRA (BioGRID) [PMID 35384245]; PDGFRB (BioGRID) [PMID 35384245]; PDHA1 (IntAct/BioGRID) [PMID 29128334]; PDIA3 (BioGRID) [PMID 24981860]; PDIA4 (BioGRID) [PMID 24981860]; PDLIM7 (BioGRID) [PMID 26496610]; PEAK1 (BioGRID) [PMID 33961781, 35271311]; PEBP1 (BioGRID) [PMID 24981860]; PELP1 (BioGRID) [PMID 35271311]; PFN1 (BioGRID) [PMID 24981860]; PGAM1 (BioGRID) [PMID 24981860].
CALM1 interacts with PGK1 (BioGRID) [PMID 24981860]; PHACTR4 (BioGRID) [PMID 15840729]; PHKA1 (BioGRID) [PMID 33961781, 35271311]; PHKA2 (BioGRID) [PMID 33961781, 35271311]; PHKB (BioGRID) [PMID 2853949, 33961781, 35271311]; PHKG1 (HPRD) [PMID 2507540]; PHKG2 (BioGRID) [PMID 33961781, 35271311]; PHLDB2 (BioGRID) [PMID 35271311]; PIH1D1 (BioGRID) [PMID 28515276]; PIK3C3 (HPRD) [PMID 12925680]; PIK3CA (BioGRID) [PMID 27684187]; PIMREG (BioGRID) [PMID 33961781]; PINX1 (BioGRID) [PMID 17353931]; PLA2G6 (BioGRID) [PMID 11118454]; PLCB3 (HPRD) [PMID 12821674]; PLCD1 (HPRD) [PMID 15817490]; PLEKHA4 (BioGRID) [PMID 31091453]; PLEKHA5 (BioGRID) [PMID 33961781]; PLEKHG3 (BioGRID) [PMID 33961781, 35271311]; PLEKHH2 (BioGRID) [PMID 35271311]; PML (BioGRID) [PMID 33961781, 35271311]; PNN (BioGRID) [PMID 35271311]; POC5 (IntAct/BioGRID) [PMID 32296183]; POLB (BioGRID) [PMID 35271311]; POLR2B (BioGRID) [PMID 15840729].
CALM1 interacts with POLRMT (BioGRID) [PMID 33961781]; PPEF1 (IntAct/BioGRID/HPRD) [PMID 12051765, 27880917]; PPEF2 (IntAct/BioGRID/HPRD) [PMID 12051765, 27880917]; PPIB (BioGRID) [PMID 24981860]; PPIL2 (BioGRID) [PMID 15840729]; PPP1CB (BioGRID) [PMID 16512683, 26496610, 35271311]; PPP1R12A (BioGRID) [PMID 35271311]; PPP1R13L (HPRD) [PMID 16760425]; PPP1R9A (BioGRID) [PMID 35271311]; PPP1R9B (BioGRID) [PMID 35271311]; PPP3CA (BioGRID) [PMID 33961781, 35271311]; PPP3CB (BioGRID) [PMID 27880917, 33961781, 35271311]; PPP3CC (BioGRID) [PMID 33961781, 35271311]; PPP3R1 (BioGRID) [PMID 33961781, 35271311]; PRC1 (BioGRID) [PMID 31586073]; PRDX1 (BioGRID) [PMID 15840729]; PRDX3 (BioGRID) [PMID 24981860]; PRIM1 (BioGRID) [PMID 33961781]; PRKAR2A (BioGRID) [PMID 35271311]; PRKAR2B (BioGRID) [PMID 33961781]; PRKCSH (BioGRID) [PMID 24981860]; PRKD1 (IntAct/BioGRID) [PMID 31980649]; PRPF3 (BioGRID) [PMID 35271311]; PRSS55 (BioGRID) [PMID 16512683]; PSMC5 (BioGRID) [PMID 35271311].
CALM1 interacts with PSMC6 (BioGRID) [PMID 35271311]; PSMD11 (BioGRID) [PMID 35271311]; PSMD12 (BioGRID) [PMID 15840729]; PSMD2 (BioGRID) [PMID 15840729]; PSMD7 (BioGRID) [PMID 35271311]; PTAFR (BioGRID) [PMID 21988832]; PTEN (BioGRID) [PMID 26561776]; PTH2R (BIND/HPRD) [PMID 15670850]; PTMA (BioGRID) [PMID 24981860]; PTMS (BioGRID) [PMID 24981860]; PTPN1 (IntAct) [PMID 17197020]; PTPRA (BioGRID/HPRD) [PMID 10893241]; PUM3 (BioGRID) [PMID 15840729]; QSER1 (BioGRID) [PMID 33961781]; RAB10 (BioGRID) [PMID 16512683]; RAB3B (HPRD) [PMID 11741295]; RAB7A (BioGRID) [PMID 34432599]; RAC1 (IntAct/BioGRID) [PMID 27173435, 31871319, 31980649, 35271311]; RAC2 (BioGRID) [PMID 31871319]; RACGAP1 (BioGRID) [PMID 35271311]; RAD18 (BioGRID) [PMID 31076518]; RAD23B (BioGRID) [PMID 15840729]; RAF1 (IntAct/BioGRID) [PMID 11585916, 37045861]; RAI14 (BioGRID) [PMID 35271311]; RALA (BioGRID/HPRD) [PMID 9188503, 12034722, 15817490, 35271311].
CALM1 interacts with RALB (BioGRID/HPRD) [PMID 12034722]; RANBP2 (BioGRID) [PMID 15840729]; RANBP9 (BioGRID) [PMID 35833506]; RASA1 (IntAct/BioGRID) [PMID 31980649]; RBM26 (BioGRID) [PMID 35271311]; RBM8A (BioGRID) [PMID 24981860]; RC3H2 (BioGRID) [PMID 30209976]; RCAN1 (BioGRID) [PMID 35271311]; RCHY1 (BioGRID) [PMID 17568776]; RDH13 (BioGRID) [PMID 33961781]; RDX (BioGRID) [PMID 15840729]; REEP5 (BioGRID) [PMID 35271311]; REL (HPRD) [PMID 12556500]; RELA (HPRD) [PMID 12556500]; RESF1 (BioGRID) [PMID 33961781]; RGS10 (HPRD) [PMID 10747990]; RGS2 (HPRD) [PMID 10747990]; RGS4 (HPRD) [PMID 10747990]; RHOBTB2 (BioGRID) [PMID 31871319]; RHOD (BioGRID) [PMID 31871319]; RHOV (BioGRID) [PMID 31871319]; RIOK3 (BioGRID) [PMID 17353931]; RIT2 (BioGRID/HPRD) [PMID 8824319]; RNF2 (BioGRID) [PMID 24457600]; ROR1 (BioGRID) [PMID 35384245].
CALM1 interacts with ROR2 (BioGRID) [PMID 35384245]; ROS1 (BioGRID) [PMID 35384245]; RPL10 (BioGRID) [PMID 35271311]; RPL13 (BioGRID) [PMID 35271311]; RPL13A (BioGRID) [PMID 15840729]; RPL22 (BioGRID) [PMID 15840729]; RPL22L1 (BioGRID) [PMID 35271311]; RPL23 (BioGRID) [PMID 33961781]; RPL36 (BioGRID) [PMID 35271311]; RPRD1B (BioGRID) [PMID 24981860]; RPS10 (BioGRID) [PMID 35271311]; RPS14 (BioGRID) [PMID 15840729]; RPS15A (BioGRID) [PMID 15840729, 35271311]; RPS20 (BioGRID) [PMID 16512683, 35271311]; RPS27 (BioGRID) [PMID 35271311]; RPS27L (BioGRID) [PMID 35271311]; RPS28 (BioGRID) [PMID 24981860, 35271311]; RPS4X (BioGRID) [PMID 35271311]; RPS4Y1 (BioGRID) [PMID 15840729]; RPS7 (BioGRID) [PMID 35271311]; RPS8 (BioGRID) [PMID 15840729]; RPSA (BioGRID) [PMID 21988832]; RRAD (BioGRID/HPRD) [PMID 8810259, 9115241, 9677319]; RS1 (BioGRID) [PMID 19765263]; RUFY1 (BioGRID) [PMID 36282215].
CALM1 interacts with RXRA (BioGRID) [PMID 27684187]; RYK (BioGRID) [PMID 35384245]; RYR1 (BioGRID/HPRD) [PMID 9405457, 11306590, 12509414, 18201104]; RYR2 (BioGRID) [PMID 23040497, 26164367]; S100B (BioGRID) [PMID 15840729]; SAMD1 (BioGRID) [PMID 33961781]; SCAF11 (BioGRID) [PMID 33961781]; SCAPER (BioGRID) [PMID 15840729]; SCLT1 (BioGRID) [PMID 15840729, 26638075]; SCN1A (BioGRID) [PMID 21726526]; SCN4A (BIND/BioGRID) [PMID 15746172]; SCN5A (DIP/BioGRID) [PMID 11807557, 15746172, 16505387, 21167176, 22705208]; SCN9A (BIND) [PMID 12967988]; SCO1 (BioGRID) [PMID 35271311]; SCTR (BIND/HPRD) [PMID 15670850]; SDCBP (IntAct/BioGRID) [PMID 32296183]; SEC61A1 (BioGRID) [PMID 21102557]; SEC61B (BioGRID) [PMID 34887561]; SEPTIN9 (BioGRID) [PMID 30975701]; SET (BioGRID) [PMID 15840729]; SF3B1 (BioGRID) [PMID 15840729]; SFI1 (BioGRID) [PMID 33961781]; SGTA (BioGRID) [PMID 35543156]; SH2B1 (BioGRID) [PMID 33961781, 35271311]; SH3GL1 (BioGRID) [PMID 27093085].
CALM1 interacts with SH3GL2 (BioGRID) [PMID 27093085]; SHB (BioGRID) [PMID 33961781]; SLC6A4 (BioGRID) [PMID 24107951]; SLC7A6 (BioGRID) [PMID 35271311]; SLC9A1 (BioGRID) [PMID 12626508, 12809501]; SLF2 (BioGRID) [PMID 15840729]; SLIRP (BioGRID) [PMID 35271311]; SLTM (BioGRID) [PMID 15840729]; SLX1A (BioGRID) [PMID 19596235]; SLX1B (BioGRID) [PMID 19596235]; SMARCA4 (DIP) [PMID 19164553]; SMARCB1 (IntAct/DIP) [PMID 19164553, 30108113]; SMARCE1 (IntAct/DIP) [PMID 19164553]; SNCA (IntAct/BioGRID/HPRD) [PMID 12358748, 12610000, 18614564]; SNRNP70 (BioGRID) [PMID 29802200]; SNRPB2 (BioGRID) [PMID 15840729]; SNTA1 (HPRD) [PMID 9512352]; SNW1 (BioGRID) [PMID 33961781]; SNX6 (BioGRID) [PMID 15840729]; SOCS2 (BioGRID) [PMID 28883622]; SOD1 (BioGRID) [PMID 24981860]; SORL1 (IntAct) [PMID 32814053]; SOX9 (IntAct) [PMID 12810722]; SP1 (BioGRID) [PMID 22266860]; SPATA17 (IntAct/BioGRID) [PMID 32296183].
CALM1 interacts with SPECC1 (BioGRID) [PMID 35271311]; SPECC1L (BioGRID) [PMID 35271311]; SPP1 (BioGRID) [PMID 22779921]; SPTAN1 (BioGRID) [PMID 35271311]; SPTBN1 (BioGRID) [PMID 35271311]; SQSTM1 (BioGRID) [PMID 15840729]; SRC (BioGRID) [PMID 27012437]; SRGAP2 (BioGRID) [PMID 35271311]; SRP14 (BioGRID) [PMID 15840729]; SRSF10 (BioGRID) [PMID 34316707]; SRSF5 (BioGRID) [PMID 15840729]; STAG1 (BioGRID) [PMID 15840729]; STAT5B (BioGRID) [PMID 35140242]; STAU1 (BioGRID) [PMID 36232890]; STIM1 (IntAct) [PMID 18484746]; STIM2 (IntAct/BioGRID) [PMID 15840729, 18484746]; STK11 (BioGRID) [PMID 25640309]; STK38 (BioGRID) [PMID 9774336]; STK38L (IntAct) [PMID 30108113]; STMN1 (BioGRID) [PMID 24981860]; STOM (BioGRID) [PMID 27173435]; STRN (HPRD) [PMID 8769426]; STRN3 (HPRD) [PMID 10748158]; STRN4 (HPRD) [PMID 10748158]; STX4 (BioGRID) [PMID 35271311].
CALM1 interacts with STX8 (BioGRID) [PMID 15840729]; STYK1 (BioGRID) [PMID 35384245]; SUMO2 (BioGRID) [PMID 24981860, 32786267]; SVIL (BioGRID) [PMID 12202484, 35271311]; SYDE1 (BioGRID) [PMID 35271311]; SYK (BioGRID) [PMID 3350007, 3472906]; SYNE1 (BioGRID) [PMID 15840729]; SYNE2 (BioGRID) [PMID 15840729]; SYT1 (BioGRID/HPRD) [PMID 8901523]; TAF1 (BIND) [PMID 12808131]; TBC1D1 (IntAct/BioGRID) [PMID 32296183, 33961781, 35271311]; TBC1D4 (BioGRID) [PMID 27173435, 33961781, 35271311]; TBX3 (BioGRID) [PMID 27684187]; TCEAL8 (BioGRID) [PMID 33961781]; TCF3 (BioGRID/HPRD) [PMID 10757985]; TCF4 (BioGRID/HPRD) [PMID 10757985]; TEAD1 (BioGRID) [PMID 33961781]; TEK (BioGRID) [PMID 35384245]; TFAM (BioGRID) [PMID 35271311]; TFCP2 (BioGRID) [PMID 31501420]; TGM2 (BioGRID) [PMID 14985437]; THOP1 (IntAct/BioGRID) [PMID 19614740]; TIFAB (IntAct) [PMID 32101751]; TIGD1 (BioGRID) [PMID 35271311]; TJP1 (BioGRID) [PMID 35271311].
CALM1 interacts with TKT (BioGRID) [PMID 24981860]; TMPRSS2 (BioGRID) [PMID 34709727]; TNF (BioGRID) [PMID 27545878]; TNIP2 (BioGRID) [PMID 27609421]; TNNI2 (HPRD) [PMID 6847627]; TNNI3 (DIP) [PMID 20080536]; TOM1 (BioGRID) [PMID 35271311]; TOM1L2 (BioGRID) [PMID 35271311]; TOP3B (BioGRID) [PMID 34709727]; TPI1 (BioGRID) [PMID 24981860]; TPM3 (BioGRID) [PMID 24981860]; TPM4 (BioGRID) [PMID 35831314]; TPP2 (BioGRID) [PMID 33961781]; TPT1 (BioGRID) [PMID 15840729]; TRDN (BioGRID) [PMID 15840729]; TRIM13 (BioGRID) [PMID 17314412]; TRIM24 (BioGRID) [PMID 24981860, 35271311]; TRIM33 (BioGRID) [PMID 24981860]; TRIM37 (BioGRID) [PMID 33194618]; TRIM54 (BioGRID) [PMID 25416956]; TRIM67 (BioGRID) [PMID 36215168]; TRPC3 (HPRD) [PMID 15104175]; TRPV1 (BioGRID/HPRD) [PMID 12808128]; TRPV4 (HPRD) [PMID 12724311]; TRPV6 (BioGRID/HPRD) [PMID 11248124].
CALM1 interacts with TSC2 (BioGRID) [PMID 11811958, 15851513]; TTN (BioGRID/HPRD) [PMID 7607248, 11178895]; U2AF2 (BioGRID) [PMID 26641092]; UBC (BioGRID) [PMID 17550899, 34821552]; UBE2M (BioGRID) [PMID 28581483]; UBE2N (BioGRID) [PMID 27173435]; UBE3A (BioGRID) [PMID 16051665, 22645313, 26506232]; UBE3B (BioGRID) [PMID 28003368, 33961781, 35271311]; UBE3C (BioGRID) [PMID 35271311]; UBN2 (BioGRID) [PMID 35271311]; UBR4 (BioGRID) [PMID 30111582, 35271311]; UBR5 (BioGRID) [PMID 17696464]; UCHL5 (BioGRID) [PMID 15840729]; UCN3 (BIND) [PMID 15670850]; UNC13B (BioGRID) [PMID 33961781, 35271311]; UNK (BioGRID) [PMID 25737280]; UQCRB (BioGRID) [PMID 27684187]; USP16 (BioGRID) [PMID 15840729]; USP20 (BioGRID) [PMID 19615732]; USP6 (BioGRID) [PMID 16127172]; UTRN (IntAct/BioGRID) [PMID 10767429]; VAMP2 (BioGRID) [PMID 22939629]; VAMP7 (BioGRID) [PMID 34821552]; VAPA (BioGRID) [PMID 35271311]; VASP (IntAct) [PMID 15158464].
CALM1 interacts with VIM (BioGRID) [PMID 35271311]; VIPR1 (BIND) [PMID 15670850]; VPS13A (BioGRID) [PMID 33961781, 35271311]; VPS13C (BioGRID) [PMID 33961781, 35271311]; VPS13D (BioGRID) [PMID 33961781]; WDR76 (BioGRID) [PMID 27248496, 31353912]; WFS1 (BioGRID) [PMID 33961781, 35271311]; WNK1 (BioGRID) [PMID 33961781]; WRAP73 (IntAct) [PMID 26675238]; WWP2 (BioGRID) [PMID 31048545]; XRCC4 (BioGRID) [PMID 15840729]; XRN1 (BioGRID) [PMID 33961781]; YAF2 (BioGRID) [PMID 27684187]; YAP1 (BioGRID) [PMID 27684187, 31501420, 35271311]; YBX1 (BioGRID) [PMID 15840729]; YES1 (IntAct/BioGRID) [PMID 31980649]; YRDC (BioGRID) [PMID 33961781]; YWHAB (BioGRID) [PMID 24981860, 35271311]; YWHAE (BioGRID/HPRD) [PMID 10088721, 35271311]; YWHAG (BioGRID) [PMID 16512683]; YWHAQ (BioGRID) [PMID 15161933, 20618440]; YWHAZ (BioGRID) [PMID 35271311]; ZBED1 (BioGRID) [PMID 33961781]; ZBED4 (BioGRID) [PMID 33961781]; ZBTB24 (BioGRID) [PMID 15840729].
CALM1 interacts with ZCCHC3 (BioGRID) [PMID 35271311]; ZKSCAN1 (BioGRID) [PMID 33961781]; ZNF280A (IntAct/BioGRID) [PMID 32296183]; ZNF451 (BioGRID) [PMID 33961781]; ZNF536 (BioGRID) [PMID 35271311]; ZRANB1 (BioGRID) [PMID 35944360].
CALM1 is in a complex with ATP2A2 (CORUM) [PMID 19671701]; BCL2 (CORUM) [PMID 15990872]; CABIN1 (CORUM) [PMID 15902271]; CALR (CORUM) [PMID 16522924]; CAMK2A (CORUM) [PMID 19671701]; EIF3L (CORUM) [PMID 16522924]; FKBP8 (CORUM) [PMID 15990872, 17379601]; H2AX (CORUM) [PMID 16522924]; H2BC26 (CORUM) [PMID 16522924]; H4C1 (CORUM) [PMID 16522924]; H4C11 (CORUM) [PMID 16522924]; H4C12 (CORUM) [PMID 16522924]; H4C13 (CORUM) [PMID 16522924]; H4C14 (CORUM) [PMID 16522924]; H4C15 (CORUM) [PMID 16522924]; H4C16 (CORUM) [PMID 16522924]; H4C2 (CORUM) [PMID 16522924]; H4C3 (CORUM) [PMID 16522924]; H4C4 (CORUM) [PMID 16522924]; H4C5 (CORUM) [PMID 16522924]; H4C6 (CORUM) [PMID 16522924]; H4C8 (CORUM) [PMID 16522924]; H4C9 (CORUM) [PMID 16522924]; HNRNPR (CORUM) [PMID 16522924]; HSP90AA1 (CORUM) [PMID 17379601].
CALM1 is in a complex with HSPA5 (CORUM) [PMID 16522924]; HTT (CORUM) [PMID 14985437]; KCNQ4 (CORUM) [PMID 26515070]; KPNA1 (CORUM) [PMID 19671701]; NPM1 (CORUM) [PMID 16522924]; PABPC1 (CORUM) [PMID 16522924]; PHKA1 (CORUM) [PMID 22964223]; PHKB (CORUM) [PMID 22964223]; PHKG1 (CORUM) [PMID 22964223]; SSB (CORUM) [PMID 16522924]; SSRP1 (CORUM) [PMID 16522924]; SUPT16H (CORUM) [PMID 16522924]; TGM2 (CORUM) [PMID 14985437]; YWHAQ (CORUM) [PMID 15902271].